# somatic spine

Organism: Homo sapiens
Source: Harmonizome dataset COMPARTMENTS Text-mining Protein Localization Evidence Scores
Set type: cellular component
Association: protein-cellular component associations from automated text-mining of biomedical literature
Measurement: association by text-mining

Spine emanating from the cell soma of a neuron. (Gene Ontology, GO_0097465)

Genes (23):
MARCHF7, DBN1, OPCML, NTM, CALB1, TAC1, FAT1, CYP19A1, USP9X, RAPSN, HDC, CALCA, SPG7, CABIN1, GNRH1, INA, NPY, NPS, TH, CHRNA4, GRIA1, PDYN, GAD2
